Organism: Caenorhabditis elegans
Source: WormBase anatomy annotations

Genes expressed here (5):
- egl-18 (Putative transcription factor egl-18): WBPaper00004833
- elt-6 (Transcription factor elt-6): WBPaper00040986; WBPaper00004833
- hcp-3 (Histone H3-like centromeric protein hcp-3): uncertain, WBPaper00005281
- hlh-2 (Helix-loop-helix protein hlh-2): WBPaper00002826
- pes-1 (Forkhead box protein pes-1): WBPaper00001926

Genes expressed here: WBPaper00040986 (23):
C25D7.10, cdc-5L, ceh-21, ceh-41, ceh-43, dhhc-10, die-1, dsl-1, eef-1A.1, egl-27, fkh-4, gadr-1, hmg-1.2, lin-26, moe-3, pbrm-1, R144.3, saeg-2, sdz-28, sma-9, sup-37, swsn-7, T22C8.3

Structure: ABalppppa
embryonic cell
Identifier: WBbt:0006316
Parent terms: is a embryonic cell
